# pyroptotic inflammatory response

Organism: Gallus gallus
Source: Gene Ontology annotations
Aspect: biological process
Evidence codes: IBA biological aspect of ancestor; IEA electronic annotation; ISS sequence or structural similarity

A gasdermin-dependent inflammatory response that is associated with the generation of pyrogenic mediators such as IL-1beta and IL-18. Gasdermins are activated by caspase-1 or caspase-4/11, or by certain granzymes. In some, but not all cells, it can lead to pyroptotic programmed cell death.

Genes annotated directly (2):
- CASP6 (caspase 6): involved in, ISS; IEA
- GSDMA (gasdermin A): involved in, IBA

Genes annotated directly: involved in, IEA (4):
APIP, CASP8, DFNA5, GZMA

Further genes annotated to more specific terms (2):
DFNB59, NINJ1

Identifier: GO:0070269
Parent terms: is a inflammatory response
Child terms with annotated genes: pyroptotic cell death (4)
